tract
Homo sapiens, Harmonizome dataset GeneRIF Biological Term Annotations

Set type: biological term
Association: gene-biological term associations from literature-supported statements describing functions of genes
Measurement: association by literature curation

Genes (430):
HNF1B, TSC2, RNASE7, SMARCB1, F2RL1, PLA2G2A, ANXA2, KISS1, ADRA1D, PTBP1, WTAP, CSTF2T, AKR1C3, ABCA1, LMO2, CD82, PLCE1, MIR802, PIK3CA, SATB1, ZFHX3, GPC3, EZH2, CAV1, GHSR,
CD1D, UPK2, SPAG11B, DEFB126, MKI67, PROM2, HIF1A, NPHP3, MYB, STAT3, ESR1, PTGS2, SLC46A1, ZFYVE27, UMOD, KLK3, FREM2, CAMP, DSTYK, REG4, GSTP1, CD44, MUC4, UVRAG, GSDME,
GKN2, IL17A, ABCB1, BDNF, RUNX3, POLG, ADH1C, POT1, SLC19A2, AGTR2, ATG16L1, GLP2R, ACE, RXRA, TJP1, COL4A5, AHR, SMN1, SFPQ, MGMT, FMR1, GRIN1, SLC39A4, MSH3, SEMA3C,
NF1, RB1, SCGN, SCN5A, BIRC5, CDH13, EGFR, ITGB1, HOXA10, CYP2A13, LAMC2, ENG, MOK, BPIFA1, TFF3, AQP5, CXCL13, TP53, ZIC2, TFE3, MLN, DHDH, EGF, CGA, APOBEC3F,
AGL, HELQ, JAG1, AGTR1, KLRK1, IL6, OCLN, ARX, TLR1, ALDH2, DNM2, OXTR, HOXA1, CLDN1, POU5F1, CDH17, TMEM100, PROK2, CYP3A4, CASP8, SCNN1G, PIGR, PKD1, VDR, GCLC,
MME, ANXA3, SULT1A1, PKM, TBX3, GNRH2, IL10, LMNA, PON2, MYOD1, WNT1, RET, SMTN, AR, DNAJB8, VASH1, NAT1, CD24, GSTM1, EYA1, GPX4, FGFR3, PDGFRA, GHRL, SLC39A14,
CEACAM5, LEPR, HAVCR1, CD4, EPO, ADH7, FOXL2, IHH, MMP9, TLR6, CRP, CD200, TNF, GHR, FGFR1, SOD1, TNFRSF12A, TRPV4, SPARC, SLPI, HTT, SOX3, NUTM1, CDX2, CASP5,
HOXA11, CYP1A1, IL18, GCSAM, CXCL8, TLR3, WNT4, PROM1, MMP3, IFNG, CYP2A6, IRGM, ERBIN, ZNF804A, TLR4, SFTPD, TERT, CD34, CSDE1, EMP2, PDE5A, KDR, S100A7, GCNT3, NOD2,
GAST, PLXNA2, DUOX1, CDKN2A, TFF2, APOE, ADH1B, MEIS1, ADM, HAND2, CLDN3, IL20, GNRH1, ESR2, DUOX2, CA9, CCK, VIP, SNAI1, CRISP3, NRAS, CDH3, ATXN1, IKBKG, HLA-G,
TFAP2A, SPP1, ARNT, DMBT1, U2AF2, SOX2, LCN2, CYP2C19, MMP1, YBX3, SHH, CALCA, BAX, MDM2, SERPINB5, DEFB4A, TGFB1, LGR4, C9orf72, SOS1, FRAS1, NTRK3, SRD5A2, DPP4, HNRNPC,
NUMA1, RIPK2, RAC1, LEP, TNFSF12, GSTT1, RPS6, PARVB, ROBO2, MLH1, CYGB, BCL2, TACR3, CPA1, SMAD4, DNMT3B, TBP, CNBP, CALR, TRPC1, BRAF, NUCB2, CLDN7, LAMB3, CYSLTR2,
CLDN4, SLC7A5, GFRA1, EPCAM, AURKA, GATA6, ITGA4, NQO1, TP73, RRM1, SLC6A3, OXT, HGF, NEDD8, MMP7, MEPE, MTHFR, EDN1, IL4, WT1, KRAS, IL2, NPC1L1, PLA2G2D, BPIFB1,
NOD1, CARTPT, ERCC6, ADCYAP1, VAPB, MUTYH, KIT, MARVELD2, MSH2, SHBG, TYMS, NOS3, SFTPA1, AICDA, CCL18, OGG1, GAL, IL22, CYP1B1, TLR10, CCR9, PDCD4, CGB3, DMD, HMGB1,
RFXAP, NPAT, DSG2, ERCC1, PABPN1, SLC9A8, LOX, TFF1, TRIM40, LBP, TREM1, MTR, NGB, PAX8, APOBEC3G, RBM5, MBL2, MBP, CRHR1, NCOA3, TIMP2, MUC5AC, CCL5, ABCG8, RAF1,
SOX17, MYOG, RNASE6, FCER1A, CDH1, TLR5, CXCR5, MAK, RNASE3, RPL11, DPYD, CACNA1A, NGF, BMP6, ERO1A, STAT1, KISS1R, MAPK1, AKR1B15, ERBB2, CILK1, HSPA5, HMGA2, CBS, TAC3,
HLA-A, GAA, ALDH1A1, CCND1, PAK1, TRPM7, PLA2G5, ALK, GFAP, CRH, IFNA1, IL1B, IGFBP3, UPK1B, IGF1R, AOC1, DNAJB6, ATXN2, SLC15A2, B2M, PLAAT4, CDK10, TARBP2, PLA2G4C, CYP2E1,
VEGFA, BMP2, GRPR, KRT19, CASP3, TLR2, TP63, BCL2L15, CHD1L, NOTCH1, FCGRT, ITGA3, MOGAT3, PDE9A, LTF, IL19, FOXE1, ATXN3, IGF1, SEMG1, APC, CFTR, ITLN1, COL4A6, MIR21,
ACVR1, ADH4, CSF2, ERBB4, PAX2
